inflorescence, flower
Oryza sativa, Plant Cell Marker DataBase

Plant Ontology: PO:0009049
Tissue: flower

Markers, bulk rna-seq evidence (252):
- LOC4348707
- HSA1b-as
- Os02g0213100
- LOC_Os05g37890
- LOC9271148
- LOC4343573
- LOC4351203
- LOC_Os02g54530
- LOC4335203
- LOC4347668
- Os03g0654200
- LOC4331397
- LOC107277840
- LOC4333973
- Os01g0968500
- LOC_Os01g06910
- LOC9270168
- LOC4330059
- LOC4324803
- LOC_Os11g02165
- LOC4335062
- LOC9271300
- LOC4343553
- LOC_Os04g42889
- LOC4338459
- LOC4350580
- LOC_Os06g38580
- LOC4339748
- LOC4339314 (O-methyltransferase ZRP4)
- LOC4333284
- LOC4340045
- LOC4327696
- LOC4345377
- LOC4336422
- LOC4332640
- LOC9272176
- LOC_Os04g19500
- LOC4325342
- LOC4346184
- LOC4332797
- LOC4328039
- P0542E10.20
- Os01g0903000
- LOC4347630
- LOC4349324 (cortical cell-delineating protein)
- LOC4326119 (aquaporin NIP4-1-like)
- LOC4352844
- LOC107276327
- LOC4334528
- LOC4342415
- LOC107278421
- Os05g0498200
- LOC4345929
- Os12g0218100
- LOC107277039
- LOC4350559
- LOC4344233 (ethylene-responsive transcription factor FZP-like)
- LOC4332568
- LOC4332233
- LOC4341367
- LOC4335223
- LOC4327431
- LOC107276271
- LOC4332229
- LOC_Os12g11990
- LOC4333856
- LOC4348886
- LOC4335551
- LOC4331173
- LOC4348869 (very-long-chain aldehyde decarbonylase GL1-5-like)
- LOC4346033
- LOC4323858
- Os03g0250301
- LOC4327234
- LOC_Os08g41360
- LOC4325479 (AP2/ERF and B3 domain-containing protein Os01g0141000-like)
- LOC4352353
- LOC9270299 (plant cysteine oxidase 4)
- LOC4343785
- LOC_Os12g26530
- LOC4346223
- LOC4343572
- LOC4332070
- LOC9266125
- LOC4330805
- LOC4334140 (MADS-box transcription factor 14-like)
- LOC4344636
- LOC4326303
- LOC4341285
- LOC107278263
- LOC4338977
- LOC4329387
- LOC4328399
- LOC4349237
- Os04g0639000
- LOC9268679
- Os03g0677900
- LOC4324826
- LOC4325370
- Os12g0221400
- LOC9267998 (protein IQ-DOMAIN 19)
- LOC4346142
- LOC4345695
- LOC112938318 (glycine-rich cell wall structural protein)
- OSJNBb0097F01.17
- LOC4334141
- LOC4336452
- LOC4350308
- Os04g0587900
- NAL1
- Os09g0333600
- LOC4350186
- LOC4342640
- LOC4330919
- LOC4332873
- LOC9267647
- LOC4336725
- Os10g0334500
- LOC4344143
- LOC4330141
- LOC4347476
- LOC4329734
- LOC4324640
- LOC9267500
- LOC_Os07g27940
- LOC9269957 (uncharacterized LOC9269957)
- LOC4335069
- Os04g0410700
- LOC4333652
- LOC9270359
- LOC_Os04g29260
- LOC4351078
- LOC4340558
- LOC4331836
- LOC4329992 (GDSL esterase/lipase At5g33370)
- LOC9268153
- Os05g0141050
- Os11g0215600
- LOC4324669
- LOC4327985
- Os07g0625300
- Os01g0822100
- LOC4330781
- LOC4341486
- LOC_Os12g21760
- LOC4326686
- LOC9272621
- LOC4341600
- LOC4336845
- LOC9269133
- LOC4332603
- LOC4350077
- LOC4327746 (uncharacterized protein At4g15970)
- LOC4330588
- Os09g0559700
- LOC4345789
- LOC4345222
- LOC_Os01g24340
- LOC4337407
- LOC4350786
- LOC4344940 (aspartic proteinase CDR1)
- LOC4347076 (E3 ubiquitin-protein ligase itt1)
- LOC4329573
- LOC4337944
- LOC4334903
- LOC4328053
- Os11g0215300
- LOC4333264
- LOC4332115 (mitogen-activated protein kinase kinase 9)
- Os09g0333500
- LOC4325988
- LOC136351133
- LOC9270108
- LOC4342352
- LOC9267513
- LOC4350790 (non-specific lipid-transfer protein C6-like)
- LOC4346431
- LOC9266909
- Os06g0195400
- LOC4341702
- LOC_Os08g02320
- LOC4335015
- Os08g0163900
- LOC4339317
- LOC4343009
- LOC4337832
- LOC107277165
- LOC4347299 (polyadenylate-binding protein RBP47)
- LOC_Os12g11610
- LOC4336116
- LOC4350633 (bisdemethoxycurcumin synthase-like)
- LOC9270344
- GATA15
- LOC4327043
- Os01g0139900
- LOC4348937
- LOC4346754
- LOC9268099
- LOC107277099
- Os01g0350200
- LOC4330311
- LOC4344594
- LOC4335063 (tyrosine N-monooxygenase)
- LOC136355684
- LOC4342109
- LOC107275690
- LOC4330589
- LOC4332458
- LOC4352880
- OsGSTU3
- LOC4352535
- LOC107276106
- LOC4349716
- LOC107277274
- LOC4324163
- LOC4348109
- Os01g0189700
- LOC4341514
- Os05g0552000
- LOC4329601
- Os03g0162800
- LOC4350840
- LOC9270407
- LOC4331577
- LOC4336705 (homeobox-leucine zipper protein ROC4-like)
- LOC9271612
- LOC4331756
- LOC_Os07g38870
- LOC4333167
- LOC4342214: PMID 16623909, 22443345, 31085810
- Os11g0215200
- LOC4335408
- LOC107275481 (basic blue protein)
- LOC4325638
- LOC4339712
- LOC4332232
- LOC4324732 (uncharacterized LOC4324732)
- LOC107276839
- LOC_Os04g44760
- LOC4325337
- LOC107278581
- LOC4332264
- Os09g0309600
- LOC4348813
- LOC107278086
- LOC4331117
- LOC4333734
- LOC9272194
- Os10g0570700
- LOC4324612
- Os04g0398900
- LOC4343988 (transcription factor MYB30)

Markers, experimental evidence (15):
- LOC4336691 (putative Myb family transcription factor At1g14600): PMID 32680975, 32723808
- LOC4346176 (retinoblastoma-related protein 1-like): PMID 31548267
- LOC4352785 (protein kinase PINOID-like): PMID 30918083, 30926655
- LOC_Os01g10504: PMID 23300256
- LOC_Os01g61480: PMID 11237465
- LOC_Os03g14140: PMID 30675653
- LOC_Os03g46110: PMID 30675653
- LOC_Os04g51000: PMID 12676326, 9482818
- LOC_Os04g57270: PMID 30675653
- LOC_Os06g17730: PMID 30675653
- LOC_Os06g45460: PMID 15950602
- LOC_Os07g47330: PMID 11237465, 12835399, 14577371
- LOC_Os08g41950: PMID 9065695
- LOC_Os09g32948: PMID 9065695
- Os08g0155800: PMID 31092192
